# diarrhea

Organism: Homo sapiens
Source: Rat Genome Database disease ontology annotations
Evidence codes: EXP inferred from experiment; IAGP association of genotype and phenotype; IMP mutant phenotype; ISO sequence orthology

A gastrointestinal system disease described as the condition of having frequent loose or liquid bowel movements. Acute diarrhea is a common cause of death in developing countries and the second most common cause of infant deaths worldwide. The loss of fluids through diarrhea can cause severe dehydration which is one cause of death in diarrhea sufferers. Along with water, sufferers also lose dangerous amounts of important salts, electrolytes, and other nutrients. There are at least four types of diarrhea: secretory diarrhea, osmotic diarrhea, motility-related diarrhea, and inflammatory diarrhea.

Genes annotated directly (52):
- MAGT1 (magnesium transporter 1): IAGP from ClinVar PMID:28492532
- MIR150 (microRNA 150): EXP from CTD PMID:26937033
- ABCB1 (ATP binding cassette subfamily B member 1): ISO from CTD PMID:32387182
- LCT (lactase): ISO PMID:15977434
- SLC9A3 (solute carrier family 9 member A3): EXP from CTD PMID:26564064
- FBP1 (fructose-bisphosphatase 1): IAGP from ClinVar PMID:23881342
- DGAT1 (diacylglycerol O-acyltransferase 1): EXP from CTD; IAGP from ClinVar PMID:25741868
- CFTR (CF transmembrane conductance regulator): IAGP from ClinVar PMID:16199547
- MME (membrane metalloendopeptidase): treatment, ISO PMID:3481337
- ABCG2 (ATP binding cassette subfamily G member 2 (JR blood group)): EXP from CTD PMID:32387182
- ATP8B1 (ATPase phospholipid transporting 8B1): IAGP from ClinVar PMID:25741868
- ABCC2 (ATP binding cassette subfamily C member 2): EXP from CTD PMID:32387182
- SLC26A3 (solute carrier family 26 member 3): IAGP from ClinVar PMID:12411484; IAGP from ClinVar PMID:19861545; IAGP from ClinVar PMID:21394828; 2 more
- IL1A (interleukin 1 alpha): EXP from CTD PMID:9278552
- EFEMP1 (EGF-like fibulin extracellular matrix protein 1): IAGP from ClinVar PMID:28492532
- IFNA2 (interferon alpha 2): EXP from CTD PMID:12620292
- LTF (lactotransferrin): EXP from CTD PMID:16640825
- CNR2 (cannabinoid receptor 2): EXP from CTD PMID:27611972
- NHEJ1 (non-homologous end joining factor 1): IAGP from ClinVar PMID:16439204
- PAH (phenylalanine hydroxylase): IAGP from ClinVar PMID:10394930
- AHCY (adenosylhomocysteinase): IAGP from ClinVar PMID:25741868
- CPA1 (carboxypeptidase A1): IAGP from ClinVar PMID:23955596
- TNFRSF13B (TNF receptor superfamily member 13B): IAGP from ClinVar PMID:17697196
- NOD2 (nucleotide binding oligomerization domain containing 2): IAGP from ClinVar PMID:25741868
- IL2RG (interleukin 2 receptor subunit gamma): IAGP from ClinVar PMID:10794430
- PYY (peptide YY): EXP from CTD PMID:19925840
- CSF3 (colony stimulating factor 3): EXP from CTD PMID:7543699
- CD14 (CD14 molecule): EXP from CTD PMID:21596674
- SCN2A (sodium voltage-gated channel alpha subunit 2): IAGP from ClinVar; IAGP from ClinVar PMID:12620097
- NEUROG3 (neurogenin 3): IAGP from ClinVar PMID:25741868
- CYP2U1 (cytochrome P450 family 2 subfamily U member 1): IAGP from ClinVar PMID:23176821
- NFKBIA (NFKB inhibitor alpha): ameliorates, IMP PMID:20008138
- UMOD (uromodulin): IAGP from ClinVar PMID:25741868
- MYO5B (myosin VB): EXP from CTD PMID:18724368
- CRELD1 (CRELD disulfide isomerase 1): IAGP from ClinVar PMID:25741868
- MTTP (microsomal triglyceride transfer protein): IAGP from ClinVar PMID:25741868
- ATP6V0A4 (ATPase H+ transporting V0 subunit a4): IAGP from ClinVar PMID:12414817
- GUCY2C (guanylate cyclase 2C): EXP from CTD PMID:22436048
- TGFB2 (transforming growth factor beta 2): IAGP from ClinVar PMID:25046559
- LRBA (LPS responsive beige-like anchor protein): IAGP from ClinVar; IAGP from ClinVar PMID:25741868
- GK (glycerol kinase): IAGP from ClinVar PMID:25741868
- STXBP1 (syntaxin binding protein 1): IAGP from ClinVar; IAGP from ClinVar PMID:25693842
- CTLA4 (cytotoxic T-lymphocyte associated protein 4): IAGP from ClinVar PMID:31156616
- ARX (aristaless related homeobox): IAGP from ClinVar PMID:25741868
- MYD88 (MYD88 innate immune signal transduction adaptor): ISO PMID:20624890
- OCA2 (OCA2 melanosomal transmembrane protein): IAGP from ClinVar PMID:23010199
- NMNAT1 (nicotinamide nucleotide adenylyltransferase 1): IAGP from ClinVar PMID:20301475
- KCNJ10 (potassium inwardly rectifying channel subfamily J member 10): IAGP from ClinVar PMID:24378235
- PIK3CD (phosphatidylinositol-4,5-bisphosphate 3-kinase catalytic subunit delta): IAGP from ClinVar PMID:17576681; IAGP from ClinVar PMID:25741868
- IL1RN (interleukin 1 receptor antagonist): EXP from CTD PMID:20844880
- WDR45 (WD repeat domain 45): IAGP from ClinVar PMID:23176820
- RIPK1 (receptor interacting serine/threonine kinase 1): IAGP from ClinVar PMID:25741868

Genes annotated directly: IAGP from ClinVar (7):
- ADNP (activity dependent neuroprotector homeobox)
- AMN (amnion associated transmembrane protein)
- ASXL3 (ASXL transcriptional regulator 3)
- CHAMP1 (chromosome alignment maintaining phosphoprotein 1)
- DOCK8 (dedicator of cytokinesis 8)
- DYRK1A (dual specificity tyrosine phosphorylation regulated kinase 1A)
- WDR26 (WD repeat domain 26)

Further genes annotated to more specific terms (62):
ARID2, EPCAM, MTOR, GATA2, UNC45A, MEN1, SLC10A2, AGK, DMD, RNU6ATAC, MASP2, AP1S1, PERCC1, IL2RA, SNHG22, MBOAT7, CTCF, MLKL, BPTF, TREH, EP300, SPINT2, TTC7A, ZNFX1, ATP7A,
SKIC3, SLC7A7, AIRE, FUT2, SLC37A4, ACSL5, CDC42, SRCAP, ACADS, COG4, SKIC2, PLVAP, TPM1, SLC5A1, POLE, WNT2B, ABCG5, ANO1, FOXP3, LDLR, TMEM208, SBDS, STX3, MEFV, CD3G,
SAMD9, MYH7, GATAD2B, MON1A, FOS, GRWD1, TERT, AGR2, MSH2, MYO1A, ABCB4, SLC51B

Identifier: DOID:13250
Synonyms: diarrheas; diarrhoea
Parent terms: is a gastrointestinal system disease; is a Digestive Signs and Symptoms
Child terms with annotated genes: secretory diarrhea (7); congenital diarrhea (16); glucose-galactose malabsorption (1); functional diarrhea (1); Trehalase Deficiency (1); Primary Bile Acid Malabsorption (2); RESPIRATORY INFECTIONS, RECURRENT, AND FAILURE TO THRIVE WITH OR WITHOUT DIARRHEA (1); Infantile Diarrhea (53); DIARRHEA 10, PROTEIN-LOSING ENTEROPATHY TYPE (1)
